Breast_Abba04_50genes_Norm_v_DCIS
Homo sapiens, GeneSigDB

Table 2. Most frequent differentially expressed genes between normal breast epithelium and ductal carcinoma in situ (DCIS)

Tissue: Breast
Study organism: Human
Platform: SAGE
Source paper: PMID 15318932, Table21

Genes (49):
A2M, BZW1, CCNL1, CD9, CHCHD1, CLU, CRY1, CYSTM1, DNAJB6, EIF1B, EIF3H, EPS8L2, FAU, FBL, FOXA1, GBP2, HPS4, KIAA0319L, LITAF, LSM4, LY6K, MED17, MFSD1, MRC2, MSH2,
NAMPT, NDEL1, NEU1, NFKBIA, PALLD, PDE4B, PIGS, PMAIP1, PPP1R13B, PSME3, PTPN4, RASD1, SBDS, SIPA1L3, SQOR, STARD10, TGIF1, TM4SF1, TMEM267, TNFAIP3, TNFRSF10B, VAMP5, YBX1, ZNF638
